# Parakeratosis

Organism: Homo sapiens
Source: Enrichr library DisGeNET
Set type: genes associated with a disease
Resource: https://www.disgenet.org

Genes (17):
RHBDF2, NIPAL4, MBTPS2, CARD14, NLRP1, NSDHL, CLDN1, ID4, TNC, TRPV3, IL36RN, LORICRIN, DNASE1L2, IL23A, LCN2, POMP, DSP
